Gene set: pre-eclampsia
Species: Homo sapiens
Database: Harmonizome dataset DISEASES Text-mining Gene-Disease Association Evidence Scores 2025
Description: A hypertension occurring during pregnancy characterized by large amounts of protein in the urine (proteinuria) and edema, usually by the last trimester of pregnancy. (Human Disease Ontology, DOID_10591)
Set type: disease
Association: gene-disease associations from automated text-mining of biomedical literature
Measurement: association by text-mining

Genes (1739):
PGF, FLT1, PAPPA, ENG, LGALS13, OXT, AGT, INS, IL6, REN, HLA-G, STOX1, TNF, EDN1, UNK, GCM1, LEP, NOS3, ALB, AGTR1, IL1B, CSH1, CSH2, CRP, IL10,
TGFB1, MTHFR, PAPPA2, F2, F3, CXCL8, ACE, HLA-C, IFNG, SERPINE1, HIF1A, PRL, IGFBP1, MMP9, ADAMTS13, VWF, FGR, HSD11B2, GPT, ADIPOQ, FN1, CD4, HTRA4, SERPINC1, CSF1R,
IGF1, VCAM1, MMP2, IGF2, ADAM12, HMOX1, KDR, TLR4, IL4, APOH, PLG, AMH, ICAM1, AKT1, ACE2, IL17A, IL1A, ACTB, GAPDH, CCL2, HP, APELA, THBD, NPPA, SELE,
SERPINB2, CRH, ARRB1, KNG1, IL2, KIR2DL1, PSG1, PPARG, ERVW-1, SELP, PXDN, PXDNL, GPX3, NPHS1, PROK1, PSG9, CD8A, HLA-E, CORIN, CGB5, PSG8, APLN, FOXP3, AFP, PSG2,
PIK3CB, KISS1, KIR2DL4, PIK3CG, IL18, PECAM1, GPX2, PIK3CD, GPX5, GPX8, LGALS14, GPX7, GPX6, PSG7, LNPEP, PIK3CA, PSG4, ESR1, PSG11, GNRH1, MTOR, TAC3, FSTL3, SHBG, KRT7,
ALPP, EDNRA, GC, TIMP1, POMC, NPPB, EGF, COMT, TIE1, LILRB1, APLNR, CXCL10, CASP3, AMBP, EDNRB, ANGPT2, C3, CST3, PLAC1, SIGLEC6, CDH5, STAT3, HADHA, PTGS2, CSF2,
ADM, CD46, NCAM1, TGFB3, KIR2DL3, PTH, BCL2, ANXA5, PSG6, ANGPT1, CYP19A1, ERAP2, NFKB1, APOB, GPT2, PAEP, FGF2, FCGR3B, ITGA1, AVP, CFH, KLRD1, VEGFC, FCGR3A, PTX3,
EPO, MAPK3, CDH1, PLAT, CCK, LCN2, ARRB2, ACVR2A, FASLG, PSG3, RETN, TLR2, NAMPT, RETNLB, PTPRC, IL15, NPHS2, TP53, NLRP3, CTNNB1, F5, PGR, CCL5, KIR3DL1, TIMP2,
CD63, TFPI2, HSPA4, KLRC1, CD9, EPAS1, ERVFRD-1, IDO1, RARRES2, OXTR, IL13, XDH, LRTOMT, HLA-A, LGALS1, LIF, IL5, KCMF1, APOA1, APOL1, APOE, CSF3, CD55, DDAH1, CTH,
HBEGF, CD59, ESR2, CDKN1C, CASP1, DDAH2, MPO, C4A, SIRT1, ATP6AP2, OLR1, HMGB1, CCL4, BAX, CCL3, CD34, CD68, EPHA1, MMP1, CYP11B2, TFPI, INSR, NR3C2, JUN, HLA-B,
CD163, FST, CYP27B1, INHA, PODXL, SERPINA7, PPBP, RHD, HOXA10, NR3C1, SERPINA1, PPARA, CYP11A1, TEK, SLC2A4, LPL, BDNF, SLCO2A1, FLT4, FGF4, TLR9, SRY, PHLDA2, TMPRSS2, MMP8,
ESM1, IGFBP4, IGFBP3, LTF, HMOX2, TLR3, HPX, ELF5, GJA1, CD209, NFE2L2, ARNT, SLC2A1, HSD17B1, PZP, ANXA2, GH2, CRHBP, PPARGC1A, AGTR2, HTRA1, ITGAM, CXCL12, TFRC, CYP24A1,
TG, CYBB, PFAS, VEGFB, KLRC2, ELANE, TTR, PLAU, TXN, SELL, MBL2, EGFR, MFSD2A, GCG, F7, GATA3, IDO2, DNMT1, LGALS3, CGB7, MMP14, SDC1, GDF15, TFAP2C, MMP12,
LHCGR, FGF10, LEPR, HSPA5, B2M, INHBA, FABP4, FURIN, CFB, RBP4, FGF5, CBS, CALM3, FGF7, PSG5, PDE5A, YWHAZ, HAMP, CXCR4, IFNA1, PRF1, CD86, PTGS1, PIK3C3, ELN,
CALML5, AFM, FGF9, GHRL, BDKRB2, A2M, RGS2, CALML6, ERAP1, HLA-F, CALML4, DCN, CALML3, MEST, BMP4, CD81, IRS1, LILRB2, PON1, GDF2, SRC, HGF, ARG2, SMAD2, NOS1,
IL33, FGF8, NOX4, CXCL1, ITGB3, FGF18, FGF17, FGF16, MYH14, F2R, ASCL2, FGF20, IL11, SYNPO, FGF6, PEG10, HSD3B1, FGF22, CAV1, CD69, ISCU, RHOA, NRP1, TGFBR1, CGB3,
DNAH8, RXFP1, DLX3, FGF3, VEGFD, SPTB, S100B, TGFB2, PF4, LGALS16, HAVCR1, GPX4, FOXO1, CD36, HSD11B1, CCN1, HMGCR, MIF, LAIR2, LGALS9, ITGA2B, TEAD4, EPHX1, CYCS, MYD88,
ATP12A, KLRK1, MTR, SLC38A2, ATP4A, TPO, KIR3DL3, SMAD3, SCARB1, STOX2, CD80, SLC38A4, CD19, FKBPL, SLC38A1, FGF13, TIMP3, TSPY1, COL18A1, GPER1, UTS2, CGB8, MME, IGF1R, MMEL1,
RLN2, NOX1, PRKACB, KIR3DL2, ABCA1, GNLY, ITGAX, CREB1, PRKACG, MMP3, PROCR, PRKACA, CMKLR1, CSF1, SELENOP, DNMT3A, CD44, AANAT, TRIM21, HAVCR2, PTEN, SERPINF2, H3C12, LRP2, JAG1,
CTSD, SPP1, LTA, CLASRP, WNT4, CP, MRC1, ITGB1, KISS1R, TSG101, PROKR1, NCR1, IL22, EOMES, FCN2, CLU, TNFRSF1A, CFI, C4B, C5AR1, NPY, CD40LG, SLC2A3, CDX2, ADRB2,
SELENOS, ITGA5, IGFBP5, MMP7, NT5E, TJP1, CDH17, TFAP2A, CYP17A1, CKMT1B, DICER1, TTN, H3C13, KCNMB1, CYP1A1, H3-4, PPIG, H3-5, NOS2, IL7, C1S, ARG1, IFNB1, ECE1, WNT2,
TLR7, LVRN, ADRB1, H3-3B, THBS1, ETV7, INSL4, EGFL7, CKB, FOS, CKM, NOTCH1, AGER, RND3, CKMT2, SOD2, CYP2R1, CTLA4, MCAM, BECN1, PRKG1, CD40, C1R, AHR, CDH2,
GATA2, ACVR1B, VTN, NFKBIA, TAC1, CD274, SGK1, OCLN, SCARB2, STAT1, ESRRG, LOX, LDLR, ADAM17, CCN3, UMOD, SSB, AGO2, AQP2, DNMT3B, CCN2, SERPINA6, PRCP, CXCL11, ANGPTL4,
CGB1, HIF3A, GSR, CXCR3, AQP9, SERPING1, SLC41A1, CCL11, CXCL9, HSP90AA1, ABCG2, C19orf33, GP1BA, NLRP7, TNNI3, ITGB2, CTNNA3, PRG2, CASP8, ACVR1C, TNFRSF1B, HSP90AB1, C5, STAC, CYP11B1,
MAF, DLK1, POTEF, EFNA3, FCGRT, SMAD4, ACVRL1, CCND1, IDNK, MYC, MAOA, FNDC5, FTO, CX3CL1, JAK2, AHSG, IL7R, SLC6A4, SORBS1, CPB2, ORM1, DGKE, KEAP1, INHBB, MTNR1B,
TRIM45, LPA, GZMB, CTSG, F8, CFD, ECE2, CSN3, FCN3, DROSHA, PTGIS, NPPC, CFP, RNLS, SERPINF1, ADORA2B, ZNF831, PRSS8, SOD1, LRP8, GSK3B, IL1R1, CYP3A4, EIF2AK3, PIBF1,
IGF2R, HBB, ATF6, GSTM1, HPRT1, TACR3, COL4A1, IL1RN, EPHX2, CYBA, AR, KL, FCGR1A, KIT, CCR5, TMC6, ENPEP, SERPINB5, NGF, CFHR3, NLRP1, CCR7, HRG, CFHR1, BMPR2,
ERN1, NTRK1, SPART, SOCS3, KRT18, CASP9, COL4A2, CD28, ORM2, GSDMD, POU5F1, LIFR, SLC1A5, NOTCH2, TBP, STAR, IL9, NELFCD, JMJD6, CEACAM8, EGR1, CALCRL, LGALS7B, ENTPD1, MMUT,
IL2RB, CMA1, EZH2, EPHB4, THY1, FGF21, TBL1X, APOC3, BHLHE40, THPO, IL16, BMP2, TBX21, CD83, LGALS7, ASB4, GDF9, HSPB3, DIO3, TCF7L2, NCF1, NQO1, CXCL6, TRPM6, CXCL16,
BMP10, GOT2, HSPG2, DLL4, KHDC3L, MROH2B, PCDH12, IGFBP2, EP300, PIWIL4, PIWIL1, HAND2, SLC22A11, CRHR1, PCNA, FGA, ANXA1, CCR2, SNAI1, TLR8, DPP4, MTRR, PF4V1, DIO2, PADI4,
TEAD3, RGL3, FAS, FOXO3, S100A6, PEG3, ATP2B1, CSHL1, IL3, ERVV-2, TGFBR2, SLC6A6, HSPB1, NPR1, G6PD, APP, TREM1, XPR1, IFNA2, PLAGL1, MAP1LC3B, RASSF1, KDM6A, RGS5, EFNB2,
CCRL2, TET1, PLEKHA6, LAMP1, SIRT3, STAT5B, PLEKHG1, HSPA1B, THSD7A, COL1A1, DKK1, ACTN4, SCNN1B, PTHLH, LGALS2, DNTT, ITGA6, EGLN1, FGF1, WNT5A, RXRA, PRDX2, LDHA, ADIPOR1, NODAL,
DUOX1, F10, NCR3, PRTN3, PPARD, KCNQ1, HDAC9, PRLR, CTSS, KLRC3, ITGAV, FSHR, H6PD, CDKAL1, ERP44, XBP1, STAT5A, EEFSEC, PTPRO, TUG1, SDHC, NCR2, SP1, ROCK1, MAPK8,
LGALS9C, ABCG1, RDH13, TFAM, PTK2, LGALS9B, RELA, ITGA4, SDHA, TNFSF10, PROM1, SLC27A4, TIMP4, ANG, TRPC6, GATA4, ITGA2, CXCR2, CX3CR1, SPINT1, LIPC, MB, ADAM10, HSPA1A, MSTN,
NR1H4, FBN1, MAPK1, ERBB2, IFNA17, PDGFC, MT1E, TLR1, SASH1, BCL2L1, ANXA8, MMP15, NOSTRIN, SREBF1, GAS6, HADH, UTS2R, ITGAL, PPIA, NOMO1, CEBPB, PDGFB, EIF5B, ACTG1, PRKCA,
KLRB1, GNAQ, STC1, MUC1, CFHR5, THBS2, IFNA13, AOC1, RAMP2, BSG, IL33R, ACVR1, SERPINA3, GSTP1, TTC4, PLA2G7, SOD3, HLA-DRB1, SCNN1G, TXNIP, C3AR1, PCSK9, ATF3, TNFSF13B, CLDN5,
GCK, CD27, MPST, SELPLG, IFNA4, CD2AP, ADIPOR2, CTSL, RAMP1, CDKN2A, BOK, SCNN1A, LIN28B, IGFBP7, SLC12A1, IL6R, ISM2, TET3, BMP15, SLC40A1, MMP10, CD38, CD276, HSPB2, CYP2J2,
NR2F2, AQP7, GLRX, AXL, NFAT5, CAMP, IFNA21, TRPV6, ERV3-1, IFNA16, BGN, HSD17B3, RPS6KB1, CITED2, IFNA10, IFNA14, PRKAA1, PLIN2, NOTCH3, NFE2, IFNA5, HNF1A, CCL14, FCN1, PDGFRB,
CUBN, FPR2, VIM, CREBBP, IFNA7, PTGDS, IFNA6, CTRL, IFNA8, PTN, ADD1, ACVR2B, CANX, CCL20, ICAM3, DNASE1, GLB1, CDKN1A, HOXA9, KCNN3, INSL3, ITLN1, ERVV-1, TNFSF11, NR1I2,
CYP2C9, CGB2, GRHL2, NDRG1, CUEDC1, MFN2, GNB3, TF, SERPINA12, NAPEPLD, AQP3, HSP90B1, TGFA, XPO5, ADM2, SLPI, NANOG, PRDX3, CCR6, CDC42, DUOX2, ZEB1, HPGD, CYP1A2, LIPG,
FCGR2A, TPH1, IL17F, CD200, CXCR1, ASMT, CRHR2, CMIP, HTRA3, CALR, PTGFR, MASP2, KCNN4, CXCL2, CDK2, TBXAS1, CYP2D6, CXCR6, IKBKB, NOX5, SST, RPLP0, WT1, PROKR2, EIF2AK2,
FFAR2, HBA2, GZMA, PYY, MAOB, BLVRA, CLDN1, TRAF6, SERPIND1, GH1, TSHR, COL1A2, DHRS11, ABCB4, LRP1, CCL13, CD24, ATG7, XIAP, FBLN1, PLAUR, KRT8, SLC9A3, AVPR1A, FUT4,
SLC22A4, MMP26, DLX5, F12, TLR5, CADM1, CEL, STAT6, ANPEP, KCNK1, NPR3, KLKB1, S100G, CCR1, TMEM37, BNIP3, CR1, CD74, CYP26A1, MECP2, H2BC21, KDM1A, CASR, ZFAT, CTRB1,
TNFRSF10A, HSPE1, VIP, KLF4, TET2, CLC, ADCY5, FKBP5, ADAMTS12, CTRB2, SOX2, AGRP, CYP1B1, RTL1, AREG, KCNA3, HSD17B2, TNFRSF11B, UCP1, GCLC, MASP1, GADD45A, EDN2, CLIC3, AIM2,
CTSB, OR6X1, TNNT2, PAGE4, SDC4, ABCB1, ANKRD37, LUM, FABP3, ROBO4, IRF3, EIF2S1, SDCBP, YAP1, PKM, GATM, DLX4, LYVE1, MET, SCIN, ATG5, SLCO2B1, CTCF, HBA1, FGF23,
KITLG, ITIH4, CXCL5, DHCR7, S100A12, SMAD7, HADHB, TXNRD2, LPAR3, VTCN1, SQSTM1, C1QA, ROCK2, SPHK1, ALOX15, OGT, GSN, CXCL3, ACSL4, EZR, NUCB2, ANGPTL8, MC4R, HSD3B2, COL3A1,
EDN3, MMP13, SLIT3, RPL7, LMNA, MAPK14, APOC2, SLC16A10, ID2, DRD2, PDCD1, FZD5, TRPM7, CLDN7, IRS2, ANGPT4, SERPINA5, BMP1, IL37, EPRS1, ELAVL1, FCGR2B, ITPR1, SLC6A2, TXN2,
DGCR8, CACNA1C, ALCAM, CCL7, ALPL, BMP7, AZGP1, LIPE, HSH2D, ADAMTS1, ARID3A, RHCG, GPC1, SLC5A2, RPS4Y1, SLC41A2, HOXA11, MAP3K5, GNRHR, FCHSD2, APOA2, SERPINA10, CISH, CTSC, TXNRD1,
ACTA2, FBL, VCAN, OR5T3, SERPINE2, ACKR2, IRAK1, VSIG4, HDAC1, ZFY, HTRA2, MFN1, FAAH, ENO2, FTH1, SLC22A5, HBD, NPFFR2, CYP2C19, DSP, IGF2BP2, SLCO6A1, PLA2G4A, FLNB, SLC27A2,
BGLAP, KCNJ8, LIN28A, ANKRD33, ETS2, HSPD1, FGG, SMAD5, TP63, KCNMA1, LGALS8, METTL3, AIF1, SLC2A12, TRPC3, DHFR, GABRP, SHH, STUB1, SLC7A5, ESRRB, DNMT3L, SMPD1, VCL, GNAS,
REL, OGA, LPCAT3, SLC2A2, FGB, COL5A1, UGT1A4, C1QTNF1, ABCB11, ADRB3, KLF2, ANXA4, PLEKHH1, HAND1, ACO1, GNG7, RPL19, PARP1, YY1, GUSB, BAMBI, HNF4A, EGLN3, HDAC2, RPL13A,
E2F1, MDM2, MKI67, PCSK6, SLC22A3, ENPP2, SLCO4A1, ITGAE, SFRP4, UCN, SH2B3, ALPI, DDIT3, SDHB, PPP1R12A, RYR2, GLP1R, STS, GRB10, WNK1, SLC41A3, TAGLN, HBE1, MFGE8, FGFR1,
FBXO8, CUL3, GNA12, CETP, GFAP, CYP3A7, HLA-DQB1, SLC27A1, CD1C, TRH, ARNT2, SUMO1, SDF2, UCP2, FGFR2, CD160, INO80B, IL32, CLEC2D, SLC3A2, NR5A1, BCHE, SOCS1, ALPG, SLC7A8,
LAMA4, RAG1, GRK2, EBF1, AKR1B1, NR4A2, SYDE1, F13A1, XCL1, CXCL14, CFTR, CLOCK, GP6, AVPR2, FFAR3, TH, COX10, ZSWIM2, NCF2, MTHFD1, RUNX2, SEMA3B, LRP6, DLL1, GYPA,
ERBB4, SAA1, ADA, NR1H3, APCS, SLC1A4, FUT2, WNT3A, TCL1B, SNRPN, TBXA2R, MAP2K1, GRB2, MCL1, S100A10, CPT2, EGLN2, SLC16A2, PAX3, DENND1A, IHH, PIEZO1, IL2RA, IL17RC, LEKR1,
BCL6, SPDL1, AQP1, FOLR2, UGT1A1, ALDH7A1, CHI3L1, ETS1, OGN, UGT1A6, TGM2, SLC16A3, PTPN11, CYP27A1, SLCO1A2, CDH11, OSTF1, FMR1, NOD1, COL4A3, F11R, CCL22, DDX3Y, MPL, AKR1C3,
ID1, HPGDS, PLAC8, PDPN, ULBP1, BHMT, NOTCH4, MAPT, F11, HSPB6, ALOX5, TYRO3, CRY1, CDK1, H2AC20, SDC2, AGFG1, TLE6, HBG1, ESAM, VDAC1, WNT1, GP9, HIF1AN, PROC,
SYCP3, SLC46A1, IL11RA, TTC9B, QSOX1, PUM1, TCHP, CHURC1, PTGES, ITPR3, TGFBR3, H2AC18, PTGDR, TRPV1, TFEB, TLR6, SELENOK, GSTA1, SCD, SLC27A6, SLC11A2, SPARC, TSC2, RPL30, ADORA2A,
IL4R, RORC, AMHR2, PGRMC1, WNT7A, FOXA2, SLC12A3, HLA-DQA1, PDGFA, RASA1, SLC16A4, TERT, SLC7A1, PTGIR, KCNJ11, OPRM1, PPIB, FOXM1, LAMP2, NEDD4L, NPR2, NNAT, FYN, CNNM2, HDAC4,
GCLM, PROK2, ZNF442, BACE2, ACHE, CD226, BRCA1, FOXL2, NOD2, CD5, UGT1A10, NEFL, GATA6, GATA1, SELENOV, TIGIT, HTR2B, BIRC5, CEACAM1, SBSPON, LY96, RELN, AMPD3, PLA2G2A, RAMP3,
MYLK3, ACO2, C5orf34, SLC22A9, BDKRB1, HPSE2, H4C6, ZEB2, SVEP1, UCN2, CPT1A, NKX2-5, S1PR1, JAK1, ANGPTL6, G6PC3, CYP2E1, CRYZ, CCL21, ATG16L1, HMGCS1, CCL27, TUSC3, NES, CABCOCO1,
ERF, P2RY12, PER2, CUL7, PTPRN2, LAG3, SIAE, CRY2, RAP2C, CYP21A2, DHFR2, NLRP2, ACKR1, SULT1A3, NKRF, KLK1, SLIT2, CCL8, NPFF, ZP3, ICAM2, RAB11A, VHL, IL1RAP, ILK,
TACR2, UBC, ZNF554, IRF1, ACADVL, ZNF699, TCHH, UGT1A8, SOX9, ISG15, SNAI2, KCNJ1, HNF1B, CDH13, LGALS3BP, NOTUM, SAA2, G6PC2, TBX15, PLAG1, SULT1A4, CAPN10, ABCC8, UGT1A7, UGT2B7,
PREPL, TDO2, MYH6, TYROBP, CD1D, DUSP1, CNR1, APOM, SREBF2, DNM1L, PARK7, HEY1, IL18BP, MX1, RSPO3, TNFSF14, ENHO, DEFB1, PDX1, CCL17, GDNF, LRP1B, PGK1, SMAD9, FOXP1,
CCNB1, ADGRG6, SELENOH, EPCAM, PINK1, IFNL1, CHGA, LAP3, HEY2, SMAD6, RHO, CD47, ENO1, PCSK7, NLRC4, MAPK13, AIRE, C1QB, TCL1A, APOA4, S1PR2, SPAG4, PRDX1, PRDM1, TPBG,
CXCL13, BMPR1A, GTF2H5, CEBPA, SLC8A1, S100A8, IFITM3, SELENOT, SLC2A8, AGRN, TNFSF12, RELB, FOSB, BMP6, ESX1, PER3, PROM2, CCR3, APAF1, LBR, FABP1, MTNR1A, CYP2B6, FSTL1, PLCE1,
CD247, FGL2, SELENOF, DEFB4A, RBFOX3, PIK3C2A, OR6C6, BMPR1B, BCL2L11, IL6ST, ETFA, SUSD2, IL3RA, ENDOU, ADRA1D, SULT1A1, ADRA2A, MXRA5, TNFRSF25, MBP, PRDX5, PITRM1, AHRR, FOLR1, CCL18,
PFKFB3, AOC3, PTGER4, RBPJ, LGALS12, IKBKG, CFHR4, RAPGEF3, SPRED1, HTR2A, PDCD4, ANGPTL3, HOXA13, GHR, MMP28, PTGER2, PDYN, PYCARD, CD82, SLC35A2, SHFL, COL17A1, PHYHIP, ASAH1, PTGER1,
FETUB, TNFSF15, GJA5, SH3PXD2A, GTPBP1, TRPV4, TNFRSF14, CALCA, FSHB, CA9, NFIL3, RFLNB, NTN1, MGLL, CCNL2, ADD2, MSX2, NRIP1, SLC19A1, CCNE1, LEFTY2, OR5B17, ALAD, KYNU, MBTPS1,
FABP5, SAG, PI3, RGS18, MAPK11, IFNL2, ICOS, LGALS4, PDIA3, ULK1, PTPN1, SIRT2, NRF1, SLC2A9
